# regulation of anatomical structure size

Organism: Homo sapiens
Source: Harmonizome dataset GO Biological Process Annotations
Set type: biological process
Association: gene-biological process associations from curated gene annotations
Measurement: association by literature curation

Any process that modulates the size of an anatomical structure. (Gene Ontology, GO_0090066)

Genes (234):
P2RX1, SPIRE2, HTR1B, ARF6, BAIAP2L1, CFL1, AGT, NCK1, GJA5, DMTN, CDC42EP5, C15orf62, WNT7A, TMOD3, CDC42EP4, SOD2, ADRA1B, TMOD4, GCH1, RASA1, HTR1D, PTEN, FMN1, SEMA5A, EDN3,
LMOD3, FOXC2, SNF8, ARPC5, KIRREL1, KANK1, CREB1, TP73, DSTN, ALOX15, TSC2, ADD1, DLG1, CAPZA3, RAB22A, HTR2A, TWF2, CDC42EP3, TMOD1, ARHGAP5, CAPZB, TENM1, TMSB4X, NEFM, RET,
TRIM27, SH3BGRL3, ARPC3, PEX11G, GRB2, LIMA1, APOE, NPPC, SPTBN2, ACTR3, ACTR3B, MAP3K1, FER, ACTA2, HTR2B, TRIOBP, SHROOM2, AGTR1, F2RL1, EDNRB, CALCA, HNF1A, WDTC1, PDXP, CAPG,
LAMTOR5, LMOD1, RAB3B, HTR7, CCL26, WASHC1, RAB11A, PEX11B, EDNRA, ICAM1, AVP, SLC8A1, ADRA1D, HNF1B, VILL, VASP, AGTR2, RICTOR, HTR1A, WNT7B, ARPC2, TWF1, CDC42EP1, SLIT2, PRR16,
CSF3, MANF, PAK3, PTK2B, TRPM4, CCL21, PRKCD, HCK, KEL, SPTA1, MKKS, ARPC1B, LAMTOR4, PRKCE, AVIL, HBB, LRRK2, CAPZA2, BDKRB2, LMOD2, RAC1, SPTBN4, WNT9B, ADRB3, NEB,
MLST8, RDX, ATG5, RAB5A, NCK2, PREX1, ARPC1A, JMY, ARFGEF1, SPTAN1, PIK3C2A, DRD5, RPTOR, HSP90AB1, DEPTOR, IQGAP3, VIL1, CORO1A, CCL24, ACTR2, PEX11A, PAX2, TMSB4Y, GSN, NEFL,
E2F4, CXCL12, NTS, SLC6A4, CCL11, TMSB10, ATP2B2, CDK4, GPX1, SPTBN1, CAV3, CDC42EP2, CLN8, NPHS1, CFTR, CNTN2, ARPC5L, NOS3, GCLM, LATS1, ACTR3C, ADD2, PLOD3, SSH3, SERPINF2,
ADRB2, EDN1, SCIN, ADRA1A, GCLC, SPTB, BBS2, PFN2, INF2, MTOR, PYCARD, DRD1, TMEM123, PLEK, FOXC1, NPPA, TSC1, EPS8, KCNJ8, CFL2, ALS2, ADRB1, SPTBN5, FHOD3, XK,
SSH2, EDN2, RAP1GDS1, EVL, KNG1, ITGA1, IL7R, RARG, SPECC1L, P2RX4, ITGB1BP1, NCKAP1L, AKT1, PLEKHH2, SPIRE1, CTTN, NPR1, BAG4, CAV1, RB1CC1, CIT, CARMIL1, HAX1, CAPZA1, HP1BP3,
TMOD2, PFN1, SSH1, NPPB, IQGAP2, CCR7, MYADM, AKT1S1, UCN

Link: http://amigo.geneontology.org/amigo/term/GO:0090066
